FBXO16 (Homo sapiens): relations recorded in MSigDB transcription factor motif sets

FBXO16 has its expression controlled by MEIS1; TAL1; TCF3; TCF4.